Compounds and their targets, Probes & Drugs
Organism: Homo sapiens

(-)-SKF-82526: DRD5 (agonist; biochemical pActivity 6.1); DRD1 (partial agonist; biochemical pActivity 5.74)
beta-ergocriptine: DRD5 (agonist; biochemical pActivity 6.9)
BI-4395: DRD5 (biochemical pActivity 5.0)
PD080186: DRD5 (biochemical pActivity 6.03); ADRA1A (biochemical pActivity 7.11); GALR3 (biochemical pActivity 8.3)
ADTN, (+): DRD5 (biochemical pActivity 6.04); DRD1 (biochemical pActivity 5.34)
beta-Ergocryptine: DRD5 (biochemical pActivity 6.95)
PIFLUTIXOL: DRD5 (biochemical pActivity 8.7); DRD1 (biochemical pActivity 9.19); DRD2 (biochemical pActivity 9.0)
PD194963: DSBA (covalent)
WAY-652436: DSBB (biochemical pActivity 4.89); NOTUM (cellular pActivity 4.85)
YMU1: DTYMK (biochemical pActivity 5.78)
DTNB: DTYMK (biochemical pActivity 5.82); ARSC (stabiliser; covalent); LDTB (covalent)
BML-260: DUSP22 (biochemical pActivity 4.75)
WAY-278788: DUSP22 (biochemical pActivity 5.17)
cis-12-Octadecenoic Acid : DUSP3 (biochemical pActivity 4.29)
NSC126405: DUSP3 (biochemical pActivity 5.7); PTPN11 (biochemical pActivity 5.84); DEPTOR (cellular pActivity 5.89)
BCI: DUSP6 (biochemical pActivity 4.94); DUSP1 (cellular pActivity 4.94)
BCI-215: DUSP6 (biochemical pActivity 4.96)
NSC87877: DUSP6 (biochemical pActivity 5.34); PTPN11 (biochemical pActivity 6.44; cellular pActivity 6.52); PTPN7 (biochemical pActivity 6.32)
PD060205: DUT (biochemical pActivity 4.82)
PD179251: DUT (biochemical pActivity 5.24); PF3D7_1127100 (biochemical pActivity 6.62; cellular pActivity 6.57)
PD179240: DUT (biochemical pActivity 5.28); PF3D7_1127100 (biochemical pActivity 5.92)
PD178930: DUT (biochemical pActivity 5.85); PF3D7_1127100 (biochemical pActivity 6.7; cellular pActivity 6.22)
TAS-114: DUT (biochemical pActivity 7.22)
PD128195: DUT (biochemical pActivity 7.36; cellular pActivity 5.8)
BML286: DVL1 (biochemical pActivity 4.97)
N-Hydroxy-4-phosphonobutanamide: DXR (biochemical pActivity 6.68)
FOSMIDOMYCIN: DXR (biochemical pActivity 7.38)
FR-900098: DXR (biochemical pActivity 7.52)
Dynapyrazole A: DYNLL2 (biochemical pActivity 5.59)
PD242110: DYRK1A (biochemical pActivity 4.53)
PD242274: DYRK1A (biochemical pActivity 4.55)
Pangelin: DYRK1A (biochemical pActivity 5.04)
WAY-314163: DYRK1A (biochemical pActivity 5.19)
Paprotrain: DYRK1A (biochemical pActivity 5.26); KIF20A (biochemical pActivity 5.98)
DICHLORALLYL LAWSONE: DYRK1A (biochemical pActivity 5.31); DHODH (cellular pActivity 7.17)
PD243439: DYRK1A (biochemical pActivity 5.34); PLK1 (biochemical pActivity 5.73; cellular pActivity 5.73); RORC (biochemical pActivity 4.45)
PD243343: DYRK1A (biochemical pActivity 5.39)
PD231587: DYRK1A (biochemical pActivity 5.45); CLK1 (biochemical pActivity 5.28)
NSC-637994: DYRK1A (biochemical pActivity 5.56); NSD2 (biochemical pActivity 4.9); NQO2 (biochemical pActivity 6.22)
PD214350: DYRK1A (biochemical pActivity 5.82)
